Organism: Homo sapiens
Source: miEAA, NPInter precursor

microRNAs (6):
- hsa-mir-148a
- hsa-mir-148b
- hsa-mir-181d
- hsa-mir-191
- hsa-mir-216b
- hsa-mir-421

microRNA set: HNRNPM
